Organism: Xenopus tropicalis
Source: Gene Ontology annotations
Aspect: molecular function
Evidence codes: IBA biological aspect of ancestor; IEA electronic annotation; ISS sequence or structural similarity

Genes annotated directly (3):
- kdm6b (lysine (K)-specific demethylase 6B): enables, IEA; IBA
- kdm7a (lysine (K)-specific demethylase 7A): enables, ISS; IEA
- kdm6a (lysine demethylase 6A): enables, IEA; IBA

GO term: histone H3K27me2/H3K27me3 demethylase activity
Catalysis of the removal of a methyl group from a tri- or a dimethyl-lysine residue at position 27 of the histone H3 protein. This is a dioxygenase reaction that is dependent on Fe(II) and 2-oxoglutarate.
Identifier: GO:0071558
Synonyms: histone H3-tri/di-methyl-lysine-27 demethylase activity
Parent terms: is a 2-oxoglutarate-dependent dioxygenase activity; is a histone H3 demethylase activity
